Organism: Danio rerio
Source: ZFIN single-gene phenotypes, by affected structure or process
Aspect: biological process

Genes whose perturbation gives this phenotype (1):
- prkdc (protein kinase, DNA-activated, catalytic subunit): (arrested) prkdc<yu27/yu27> (AB) ZDB-PUB-160828-5

Further genes annotated to more specific terms (1):
- dnmt1 (DNA methyltransferase 1)

Phenotype: B cell activation
The change in morphology and behavior of a mature or immature B cell resulting from exposure to a mitogen, cytokine, chemokine, cellular ligand, or an antigen for which it is specific.
Identifier: GO:0042113
Synonyms: B lymphocyte activation; B-cell activation; B-lymphocyte activation
Parent terms: is a lymphocyte activation
Child terms with annotated genes: B cell differentiation (1)
